# ZNF582 (zinc finger protein 582)

Organism: Homo sapiens
Source: ChEA3 tissue library, circulatory
Content: genes co-expressed with the factor in samples of this tissue

Co-expressed genes (300):
C19orf38, SSX5, TMPOP1, FOXE1, GARIN4, EFCAB14P1, RP11-790I12.6, RP11-589N15.1, FCGR1CP, LAIR2, MTCO2P33, BARX1, SULT6B1, MRPL40P1, NDUFB9P1, RP11-63A23.2, CTD-2200P10.3, TPSD1, TMPRSS11CP, TRAJ4, SETP7, PTP4A1P5, RP11-618I10.3, GS1-115M3.4, CYCSP1,
CTD-2057J6.2, C1GALT1P1, HIGD1AP14, RP3-477M7.5, ZAR1L, RP11-704M14.2, CTD-2353N24.1, RPSAP73, RP11-164O23.5, GPR19, RPL37P10, RP11-622A1.1, H2BC2P, GOLGA8F, RP6-22P16.1, RPS29P12, AC004920.2, OR10AA1P, SMIM11P1, TRAV5, RP11-791G16.5, CTD-2309H9.4, RP11-158I9.1, RP11-178C3.1, CTD-2647E9.1,
C1DP4, RP11-141C7.5, RPL31P9, DPPA5P1, MYBPC2, RP11-834C11.12, RP11-190C22.1, EIF4E2P2, RP11-829H16.1, SUGT1P2, KLF2P1, TRBJ2-1, AGGF1P6, GPATCH11P1, FADS2B, CYCSP44, CYCSP43, AC074338.4, RP11-402P6.6, GPR55, RPL17P11, FAM238A, CPA3, NDUFS5P3, FRMD8P1,
TMEM114, HMGN2P9, RP11-14K2.1, RP11-561N12.2, HIGD1AP3, CCL8, RP11-366M4.17, RP11-331H13.1, SDR42E2, PCDHB10, CTD-2006C1.13, CYCSP30, OR2T11, NRN1L, MRPS18CP4, CTC-398G3.1, RPL21P24, EMX1, XTBD1P2, KLF3P1, CTC-470C15.1, RP11-1217F2.1, HCG4P11, HMGB3P18, RPL39P28,
RP11-102M11.1, TMPRSS11A, RP11-420K14.1, CTD-2509G16.1, AGGF1P9, BAAT, RP11-68I18.2, RPL13AP, NDUFB4P12, RPL37P1, ZNF735, MTCO3P8, HMGN2P34, GOLGA8G, CYCSP28, RPL39P33, RP11-268I9.4, DIRC3, CYP21A2, RPS26P43, OR4F13P, AC092651.1, SNRPEP5, PCDHB15, NEURL1,
AC009362.2, RPL37P2, RPL31P12, EIF3KP3, GFI1, HIGD1AP12, RP11-156G14.6, ITIH4, RPS19P1, FCF1P7, RP11-446P9.1, TCHH, LGALS7B, AOC1, AC007325.1, C1DP2, AL132640.1, LYSMD2, RPS15AP18, RPS15AP1, CLPS, CICP12, SH3GL3, SMIM35, CNBD2,
AC025750.5, FOXH1, RP4-799P18.5, CTD-2299I21.1, HMGN2P24, CRLF2, TRAJ32, RP11-410C4.1, RP13-444K19.1, ASGR2, RPS19P3, ILDR1, AC007389.2, CST5, NCF1B, RPL30P11, RP5-1118D24.2, CYB5AP4, RP13-198D9.4, RP11-1094M14.7, RPL31P7, SKAP1, EIF1P6, EIF4A1P12, TEKT3,
RPL21P122, FFAR1, UBE2V1P3, RP11-699A7.1, GZMA, RP11-973N13.5, RP5-1174J21.1, POLR3GP1, EIF1P1, IFITM8P, AF241726.2, HMGB1P19, H3P36, RP11-214O14.1, RPS27P20, MED28P4, AC006042.8, TRGV4, IL17RB, RP1-273G13.2, RP11-820K3.3, RP11-457M11.6, IL2, ZNF17, RPL18AP15,
RP11-78H18.2, RP4-814D15.2, RP11-366M4.15, AC007906.1, CTD-3066C23.1, CEACAM4, FAM133CP, RP11-480N24.4, SLC18A2, FTH1P22, AC108059.2, TTLL10, KAT14, RP5-882O7.1, RP11-158D2.1, BP-2168N6.3, RPL35P6, ZNF569, TERB1, RNF43, C1DP3, RPS17P14, RP11-174N3.4, RPL23AP16, RPL23AP38,
AURKAP1, ARL6IP1P2, SYTL3, ZNF679, RP5-875O13.6, ZNF92, RP11-96L14.7, RPL31P28, RP5-828K20.1, NIFKP1, TRAJ50, ZNF174, ATP5PDP2, RP11-388B24.4, CCDC28A-AS1, SLC39A5, ADPRH, BNIP3P1, MTND1P27, GPR42, WNT10B, CFHR4, HMGN2P30, RP11-15P13.1, FAM178B,
RP11-443I9.1, RPS20P1, RP11-402J6.3, TMSB4XP2, AC068044.1, CIRSR, KRT8P32, CH17-385C13.2, AC139085.2, SRRM1P3, CTD-3105H18.5, CYCSP20, MED31, C9, AL049794.1, RPS15AP9, LAMTOR3P2, RP11-640N20.9, TGDS, PNRC2P1, RP11-302F12.4, RP11-76H14.2, HMGN2P3, RP11-10F11.4, ZMYND15,
AL355480.4, BIK, CBX3P8, TRAV9-2, RPL34P18, ATP5MC1P6, RPS15AP17, A1CF, NDUFB9P2, RP11-142L4.2, PAEP, AC007679.4, AC005229.5, RP11-810O3.2, AC098831.4, RPL31P35, FBXW10, FAT2, RP11-3K24.2, ATP5MKP1, RP5-1099D15.1, AC093142.2, RP5-1009N12.1, ELOCP29, RP11-240E2.2
